INSM2 (INSM transcriptional repressor 2)
Homo sapiens, ChEA3 tissue library, prostate

Content: genes co-expressed with the factor in samples of this tissue

Co-expressed genes (300):
GDAP1, ITM2A, CPLX2, KIAA0319, UNC13A, XKR7, CACNA1B, SCGN, ACTL6B, LRTM2, UNC79, RAB39A, AMER3, KRT8P43, SLC17A4, NAALAD2, SERPINA6, MTCL3, HAO1, SCRT2, GPR149, PRKCG, SERPINA1, CHRNB2, AFM,
KRT18P6, NSG2, TDP2, SCG3, PTGR1, CYCSP8, SI, SYTL2, SCAMP5, TRGV9, VTN, SNAP25, TM4SF4, TMSB4Y, SGK2, RP1-106C24.1, PLA2G12B, RIMS2, NAXD, FGB, RBP4, RPL12P22, CPB2, SLC26A7, ADGRG2,
ZNF623, HAL, ELOVL4, C3P1, SLCO1B1, KCNH6, CCDC89, C12orf56, APOH, CFHR5, F9, LBP, SLC2A2, ALDOB, FGG, CREB3L3, GYS2, HP, APCS, ITIH1, CRP, TF, RP11-16E18.1, BPIFA4P, PGGHG,
NAPB, TFAP2B, LHFPL4, SCN8A, ATP6V1C1, HPX, F2, AHSG, FOXA3, FGA, UBTFL1, SLC4A10, CDH17, SOCS2P1, AC026369.1, ST18, SLCO5A1, AKR1C3, FGL1, APOC3, PKIA, C9, SACK1A, CCDC92B, EID3,
WDR97, ITIH2, ITIH3, C8A, AC124312.1, BAAT, SCRT1, PRELID1P2, SYP, PCK1, FABP7, RP4-608O15.3, PAXBP1, RP11-5A11.2, CALHM4, VGF, TAT, STMN3, GCLC, FABP1, KIAA0408, EPDR1, GJA3, APOA2, INA,
GC, SLC36A4, SKIC3, IGFBP1, ZNF614, PKHD1, SGCE, SLC22A7, SCOCP1, STAC2, ZNF615, OTC, DYRK1A, PAX5, KNG1, MUC16, CTNND2, LMBR1, CYP2C8, AMBP, HNF4G, C5orf47, RP11-159H10.4, DRD2, SDS,
SERPINC1, KCNQ3, TPD52, RP11-5A11.1, OTOP3, RP3-403A15.5, CPD, BICDL1, CFHR2, TRAPPC8, MEGF9, SLC25A47, E2F5, FABP9, RP11-407N17.3, FYTTD1P1, ELP1, BSN, CYP3A4, PLG, NRBP2, APOC4-APOC2, TDRD1, PLEKHG4B, BACH1,
CFC1, PALM2AKAP2, RP11-14I2.2, PAH, PRLR, ATL1, SOS2, RPL36AP15, UGDH, SLC25A32, RP11-690G19.4, UGT1A3, RP11-777B9.1, GPRC5D, APOB, CTSA, OR2K2, WDR17, CADPS, RP4-799P18.5, TEX29, WFDC13, ATP1A3, TRAM1, APOA4,
CCDC74B, RASAL2, ITIH4, SFTPB, GLS, TMEM215, KLHDC2, OLFM1, ARHGEF7, SYCP2, SUSD1, CNTFR, ARHGAP5, CTD-2005D20.1, FAM171B, GPR6, COCH, MLN, PLIN2, WFDC10B, TAF2, RP11-404G16.2, PCDHAC1, C4BPA, NAMPTP1,
RIMBP2, CYP8B1, CTSL, RP11-224O19.4, A1CF, ABCC3, EDIL3, ANGPTL8, RP11-771F20.1, BMP10, CHGB, RP11-476I15.6, SLC28A1, DNM1P34, PROC, CH507-152C13.3, PTGES, SNTB1, KRT126P, PROS1, NAPSA, HILPDA, OTUD6B, LGSN, BRD8,
PTCHD3P3, CYMP, G6PC1, CEMIP, CCDC74A, BMI1, DNAH2, OR10AD1, MAP4K5, PTBP3, CP, NMNAT2, MBIP, GCGR, CPNE8, LRIT1, PCDHA13, RNF19A, TAF1D, GABPA, H4C13, ARL4A, CHST15, RP11-508N12.3, FOXJ1,
KMT5B, LGR4, HEATR5A, PHYHIPL, LMO3, ZNF22, APOC2, SCGB1D2, SCGB1D1, DNER, TAB3P1, RP11-788A1.1, SLC6A6, TRMT112, ZNF227, NR2C1, TXNRD1, PPM1E, TMEM179, MTRR, CAMKV, VCPIP1, UGCG, COMMD3, LPCAT1
